# rno04080 Neuroactive ligand receptor interaction

Organism: Rattus norvegicus
Source: miEAA, miRWalk Pathways mature

microRNAs (9):
rno-miR-290, rno-miR-181a-5p, rno-miR-342-3p, rno-miR-150-5p, rno-miR-34a-5p, rno-miR-124-3p, rno-miR-27a-3p, rno-miR-18a-5p, rno-miR-132-3p
